GO term: ketohexokinase activity
Species: Xenopus laevis
Database: Gene Ontology annotations
Description: Catalysis of the reaction: ATP + D-fructose = ADP + D-fructose 1-phosphate.
Identifier: GO:0004454
Parent terms: is a phosphotransferase activity, alcohol group as acceptor; is a carbohydrate kinase activity
Aspect: molecular function
Evidence codes: IEA electronic annotation

Genes annotated directly (1):
- khk.S (ketohexokinase S homeolog): enables, IEA
